Organism: Mus musculus
Source: miEAA, GO Annotations indirect mature

microRNAs (16):
mmu-miR-181d-5p mmu-miR-148b-3p mmu-miR-136-5p mmu-miR-126a-3p mmu-miR-181c-5p mmu-miR-377-3p mmu-miR-181a-5p mmu-miR-329-3p mmu-miR-362-3p mmu-miR-324-3p mmu-miR-466i-3p mmu-miR-181b-5p mmu-miR-152-3p mmu-miR-543-3p mmu-miR-148a-3p mmu-miR-466f-3p

microRNA set: DNA methylation on cytosine within a CG sequence (GO:0010424)
